Organism: Homo sapiens
Source: Gene Ontology annotations
Aspect: biological process
Evidence codes: IMP mutant phenotype

Genes annotated directly (2):
- TSLIG1 (tRNA splicing ligase complex subunit 1): involved in, IMP PMID:25378478
- RTCB (RNA 2',3'-cyclic phosphate and 5'-OH ligase): involved in, IMP PMID:25378478

Further genes annotated to more specific terms (13):
TSLIG3B TSLIG2 TRPT1 TSEN15 TSEN54 ERN1 TSEN2 PYROXD1 CLP1 DDX1 TSLIG3A RTRAF TSEN34

GO term: RNA splicing, via endonucleolytic cleavage and ligation
Splicing of RNA via recognition of the folded RNA structure that brings the 5' and 3' splice sites into proximity and cleavage of the RNA at both the 3' and 5' splice sites by an endonucleolytic mechanism, followed by ligation of the exons.
Identifier: GO:0000394
Parent terms: is a RNA splicing
Child terms with annotated genes: RNA exon ligation (3); tRNA splicing, via endonucleolytic cleavage and ligation (14); mRNA splicing, via endonucleolytic cleavage and ligation (3)
